Organism: Homo sapiens
Source: KEA3, The Kinase Library library
Content: substrates predicted from peptide-array kinase motifs

Predicted substrates (811):
ABCC5, ABCC9, ABCF2, ABHD11, ABI1, ACAP1, ACBD3, ACTA1, ACTA2, ACTB, ACTC1, ACTG1, ACTG2, ADAM10, ADAM15, ADCY5, ADCY9, ADD1, ADD2, ADD3, ADGRA2, ADRA1A, ADRA1D, ADRA2A, ADSL,
AFF1, AFF4, AGO2, AHCTF1, AHNAK, AHR, AKAP12, AKAP5, AKAP6, AKAP7, AKAP8, AKAP8L, AKTIP, ANK3, ANKRD17, ANLN, APIP, APTX, AQP9, ARAP3, ARF1, ARF3, ARFGEF2, ARHGAP10, ARHGAP11A,
ARHGAP17, ARHGAP18, ARHGAP19, ARHGAP21, ARHGAP26, ARHGAP39, ARHGDIA, ARHGEF17, ARHGEF18, ARHGEF2, ARHGEF26, ARVCF, ASAP3, ASXL2, ATN1, ATP2B1, ATP8B1, ATRX, ATXN7L3, AURKA, AURKB, BAD, BAIAP2L2, BANF1, BARD1,
BBX, BCCIP, BCL11A, BCL11B, BCL9L, BCLAF1, BCORL1, BEND3, BEST3, BIRC6, BIVM-ERCC5, BLM, BMS1, BORA, BRD2, BRD3, C2CD2, C2CD2L, C5AR2, CALD1, CARHSP1, CASP7, CASR, CAT, CAV2,
CBX3, CBX4, CBX8, CCDC8, CCDC85C, CCNE1, CCNH, CCT8, CD226, CD36, CD6, CD74, CDC16, CDC20, CDC25A, CDC27, CDC42BPA, CDC42EP4, CDC6, CDC7, CDCA2, CDCA5, CDCA7, CDK12, CDK13,
CDK16, CDKN1A, CDR2L, CDYL, CENPA, CENPC, CENPF, CENPK, CENPT, CEP131, CEP170, CEP170B, CEP41, CERT1, CFTR, CHAF1A, CHAMP1, CHCHD3, CHD1, CHD1L, CHD8, CHEK2, CIC, CKAP2, CLDN10,
CLDN4, CLIC1, CLINT1, CLK3, COBLL1, COQ9, CORO1B, COX17, CPSF7, CREB1, CRY2, CTDP1, CTNNA1, CTNND1, CTR9, CTSD, CUL4B, CWF19L2, CYP3A4, CYP3A5, CYP3A7, CYP3A7-CYP3A51P, CYS1, CYTH2, CYTH3,
DAB2, DBN1, DCBLD1, DCLK1, DCP1A, DCUN1D5, DDHD1, DDX10, DDX24, DDX46, DDX5, DDX56, DERL1, DGKG, DGKZ, DHX15, DHX16, DIAPH1, DKC1, DLGAP1, DMAP1, DNAJC21, DNM2, DNTTIP2, DOT1L,
DRD2, DTL, DUS2, DVL3, DYNC1H1, DYNC1LI1, DYNC1LI2, EAPP, EBNA1BP2, ECT2, EEF2K, EEPD1, EFCAB14, EFHD2, EFR3A, EFR3B, EHBP1, EHD1, EIF2S2, EIF3A, EIF4B, EIF5B, ELF1, EML3, EP300,
EP400, EPPK1, EPS8, EPS8L2, ERC1, ERCC5, ERCC6L, ESF1, ESPL1, EVI2A, EVL, EZH1, FAM110A, FAM133B, FAM178B, FANCD2, FARP2, FASN, FCHO1, FEN1, FGD6, FGF2, FGG, FHDC1, FHIP1B,
FIP1L1, FKBP15, FLNA, FLNC, FMNL2, FMNL3, FOXJ2, FOXK1, FOXM1, FOXO3, FRK, FRMD4B, FRMD8, FRYL, FSCN1, FXR1, FXR2, FYB1, GAREM1, GEMIN8, GIGYF2, GIT1, GIT2, GJA1, GJB1,
GLIPR2, GMNN, GMPR2, GMPS, GNA15, GNAI1, GNAI2, GNAI3, GNAT1, GNAT2, GNAT3, GNB5, GPAM, GPATCH1, GPATCH11, GPATCH8, GPM6A, GPR162, GRAMD1A, GRB2, GRIA1, GRIN1, GSDMD, GTSE1, H1-10,
H2AC11, H2AC13, H2AC15, H2AC16, H2AC17, H4C1, H4C11, H4C12, H4C13, H4C14, H4C15, H4C2, H4C3, H4C4, H4C5, H4C6, H4C8, H4C9, HASPIN, HAUS8, HDAC9, HDGF, HECTD1, HERC1, HEXIM1,
HMGB1, HMGXB4, HNRNPA1, HNRNPA2B1, HNRNPA3, HNRNPL, HNRNPUL2, HOOK2, HOXA9, HPS5, HPSE, HSP90AB1, HSPB1, HTT, HYOU1, ICE1, IFI16, IGF2BP2, IGFBP3, ILF3, INCENP, INPPL1, INTS9, IQCE, IRF3,
IRS1, IRS4, ITCH, JAM3, JMY, JPT1, JUNB, KAT7, KATNIP, KCNJ12, KCNJ8, KCNK12, KCNQ1, KCNQ3, KCNQ5, KCTD3, KDM1A, KHSRP, KIAA0930, KIAA1143, KIAA1217, KIAA1671, KIDINS220, KIF11, KIF24,
KIF2C, KIF3A, KIN, KLF10, KMT2A, KMT2E, KNOP1, KPNA3, KRI1, L1CAM, LASP1, LBR, LDB1, LEO1, LMCD1, LMNA, LMNB2, LPP, LRCH2, LRP2, LRP6, LRRFIP1, LRRFIP2, LTB4R, LUC7L2,
MACF1, MAGEB2, MAP1S, MAP3K1, MAP3K3, MAP7, MAP7D3, MAPRE2, MAPT, MCM2, MCM4, MCMBP, MDC1, MDFIC, MED1, MED14, MEPCE, MET, METAP2, MFSD2B, MICAL2, MICALL1, MIDEAS, MIGA2, MIS18BP1,
MKI67, MLLT3, MORC2, MORC3, MOV10, MPP2, MTCL1, MTCL2, MTF2, MTX1, MXRA7, MYBBP1A, MYC, MYCT1, MYH1, MYH13, MYH2, MYH6, MYH7, MYH9, MYL9, MYO9B, MYOM1, MYPN, NAA38,
NAB2, NAP1L5, NAT10, NCAPH2, NCF4, NCOA2, NECTIN3, NEDD4, NELFE, NF1, NF2, NFATC1, NFATC4, NFE2L2, NFIC, NFIX, NFXL1, NHEJ1, NHSL3, NIFK, NIPBL, NKTR, NKX2-4, NKX3-1, NLGN4X,
NMNAT1, NOC2L, NOL10, NOLC1, NOP2, NOP56, NOP58, NOPCHAP1, NOS3, NOTCH4, NRBF2, NRF1, NSD1, NUCKS1, NUMA1, NUMB, NUP107, NUP153, NUP35, NUSAP1, OGFR, ORAI1, ORC2, OSBPL11, OSBPL1A,
OSBPL9, OTUD4, OXR1, P4HB, PA2G4, PAG1, PAK1IP1, PALM2AKAP2, PALS1, PALS2, PARP4, PATZ1, PBK, PBRM1, PCM1, PCYT1A, PDAP1, PDCD11, PDE4D, PDGFRA, PDHA1, PDHA2, PDLIM3, PDLIM4, PDXDC1,
PEAR1, PEBP1, PECAM1, PELI1, PER1, PGBD3, PGRMC1, PHC3, PHF2, PHF6, PHF8, PHIP, PHLPP1, PIK3C2A, PIMREG, PIP5K1A, PKD2, PKMYT1, PKP4, PLCB3, PLD2, PLEC, PLEKHA3, PLEKHG4, PLEKHG5,
PLIN5, PLK1, PLXNA1, PLXNA2, PLXNA3, PLXNA4, PNP, POLD1, POLDIP3, POLR1G, PPARA, PPFIBP1, PPIL4, PPIP5K2, PPM1G, PPM1H, PPP1CA, PPP1R12A, PPP1R12C, PPP4R3B, PPP6R3, PRAG1, PRCC, PREX1, PRKDC,
PRLR, PRP4K, PRPF40A, PRR15L, PRRC2A, PRRC2C, PRUNE2, PTDSS1, PTGDR2, PTGES3, PTMA, PTPN6, PYGB, PYGO2, QKI, RAB3GAP1, RAD54B, RAI14, RALBP1, RALGPS2, RANBP10, RANGAP1, RAP1GAP, RASA1, RASSF1,
RB1, RBL2, RBM17, RBM25, RBM26, RBM33, RBM34, RBMX, RCC1, RCN2, REEP2, REPS1, RET, REV3L, REXO1, RFC1, RIF1, RNF40, RNMT, RNPS1, RPL18, RPL7, RPP30, RPS14, RPS27,
RPS27L, RPS6KB2, RRAS2, RRP15, RRP1B, RSBN1L, RSF1, RSL1D1, RSRC1, RWDD4, SACK1H, SART1, SASH1, SASH3, SCAF1, SCAF11, SCNM1, SEC16A, SEC22B, SERF2, SETD2, SF1, SF3B1, SF3B2, SFPQ,
SFSWAP, SGIP1, SH2D4A, SH3BP4, SHC1, SIAH1, SIPA1L1, SIPA1L2, SLC12A5, SLC12A7, SLC12A8, SLC20A2, SLC25A3, SLC2A13, SLC3A2, SLC45A4, SLC49A4, SLC4A1AP, SLC9A1, SLCO4A1, SLTM, SLU7, SMARCC1, SMC4, SNRK,
SOX7, SP100, SPAG9, SPEN, SPN, SPRY2, SRC, SRCAP, SRP19, SRRM1, SRRM2, SRSF2, SRSF4, SRSF7, SRSF8, SSB, SSH1, STK26, STK38, STK38L, STK39, STK4, SUDS3, SUPT16H, SV2A,
SVIL, SYNE2, SYT11, SYT4, TACC2, TAF4, TAF6L, TAGLN, TBC1D4, TBC1D5, TBCCD1, TBX3, TCEA1, TCF25, TCF3, TCOF1, TCP11L1, TERF2, TERF2IP, TFPT, TGM1, TGM2, THOC5, THRAP3, TIA1,
TIAL1, TICRR, TIPRL, TJP1, TJP2, TMCO1, TMEM230, TMEM238, TMEM38A, TMPO, TNFRSF4, TNRC6C, TNS2, TNS4, TOPBP1, TOPORS, TOR4A, TP53, TP53BP1, TPR, TPX2, TRA2A, TRA2B, TRAPPC10, TRAPPC14,
TRAT1, TRIM25, TRIM9, TRIP12, TRMO, TRMT10A, TRPV4, TSC1, TSC2, TSC22D4, TSN, TSPAN10, TTBK1, TTN, TUT7, UBE2O, UFD1, UIMC1, UNC13D, UNK, USP1, USP32, USP37, UTP15, UTP23,
UVRAG, VANGL1, VASP, VDR, VPS72, VRK1, VRK2, VTN, WAPL, WDR11, WDR43, WNK1, WNK3, YAP1, YBX3, YES1, YTHDC1, ZBTB21, ZBTB48, ZC3H14, ZC3HAV1, ZCCHC17, ZDHHC5, ZIC1, ZIC2,
ZIC5, ZNF24, ZNF507, ZNF592, ZNF598, ZNF608, ZNF638, ZNF830, ZRANB2, ZRSR2, ZSWIM8

Kinase: MLK3 (mitogen-activated protein kinase kinase kinase 11)
